# leptin-mediated signaling pathway

Organism: Homo sapiens
Source: Harmonizome dataset GO Biological Process Annotations 2015
Set type: biological process

A series of molecular signals initiated by the binding of leptin to a receptor on the surface of a cell, and ending with regulation of a downstream cellular process, e.g. transcription. Leptin is a hormone manufactured primarily in the adipocytes of white adipose tissue, and the level of circulating leptin is directly proportional to the total amount of fat in the body. (Gene Ontology, GO_0033210)

Genes (6):
ADIPOR1 BBS2 BBS4 LEP MKKS MT3

Link: http://amigo.geneontology.org/amigo/term/GO:0033210
